Organism: Homo sapiens
Source: Enrichr library Jensen COMPARTMENTS
Set type: proteins located in a subcellular compartment
Resource: http://compartments.jensenlab.org/

Genes (122):
- ACHE (acetylcholinesterase (Yt blood group))
- ADAMTS1 (ADAM metallopeptidase with thrombospondin type 1 motif 1)
- ADAMTS10 (ADAM metallopeptidase with thrombospondin type 1 motif 10)
- ADAMTSL5 (ADAMTS like 5)
- AGRN (agrin)
- AMTN (amelotin)
- ANG (angiogenin)
- ANXA2 (annexin A2)
- APLP1 (amyloid beta precursor like protein 1)
- CASK (calcium/calmodulin dependent serine protein kinase)
- CCDC80 (coiled-coil domain containing 80)
- CD151 (CD151 molecule (Raph blood group))
- COL11A1 (collagen type XI alpha 1 chain)
- COL12A1 (collagen type XII alpha 1 chain)
- COL14A1 (collagen type XIV alpha 1 chain)
- COL15A1 (collagen type XV alpha 1 chain)
- COL17A1 (collagen type XVII alpha 1 chain)
- COL18A1 (collagen type XVIII alpha 1 chain)
- COL1A1 (collagen type I alpha 1 chain)
- COL1A2 (collagen type I alpha 2 chain)
- COL27A1 (collagen type XXVII alpha 1 chain)
- COL28A1 (collagen type XXVIII alpha 1 chain)
- COL2A1 (collagen type II alpha 1 chain)
- COL3A1 (collagen type III alpha 1 chain)
- COL4A1 (collagen type IV alpha 1 chain)
- COL4A2 (collagen type IV alpha 2 chain)
- COL4A3 (collagen type IV alpha 3 chain)
- COL4A4 (collagen type IV alpha 4 chain)
- COL4A5 (collagen type IV alpha 5 chain)
- COL4A6 (collagen type IV alpha 6 chain)
- COL5A1 (collagen type V alpha 1 chain)
- COL5A2 (collagen type V alpha 2 chain)
- COL5A3 (collagen type V alpha 3 chain)
- COL6A1 (collagen type VI alpha 1 chain)
- COL6A3 (collagen type VI alpha 3 chain)
- COL7A1 (collagen type VII alpha 1 chain)
- COL8A1 (collagen type VIII alpha 1 chain)
- COL8A2 (collagen type VIII alpha 2 chain)
- COLQ (collagen like tail subunit of asymmetric acetylcholinesterase)
- CST3 (cystatin C)
- DAG1 (dystroglycan 1)
- DCN (decorin)
- DLG1 (discs large MAGUK scaffold protein 1)
- DST (dystonin)
- EFEMP2 (EGF-like fibulin extracellular matrix protein 2)
- EFNA5 (ephrin A5)
- EGFL6 (EGF like domain multiple 6)
- EGFLAM (EGF like, fibronectin type III and laminin G domains)
- ELN (elastin)
- ENTPD2 (ectonucleoside triphosphate diphosphohydrolase 2)
- ERBIN (erbb2 interacting protein)
- FBLN1 (fibulin 1)
- FBLN5 (fibulin 5)
- FBN1 (fibrillin 1)
- FBN2 (fibrillin 2)
- FGF9 (fibroblast growth factor 9)
- FN1 (fibronectin 1)
- FRAS1 (Fraser extracellular matrix complex subunit 1)
- FREM1 (FRAS1 related extracellular matrix 1)
- FREM2 (FRAS1 related extracellular matrix 2)
- FREM3 (FRAS1 related extracellular matrix 3)
- HMCN1 (hemicentin 1)
- HMCN2 (hemicentin 2)
- HSPG2 (heparan sulfate proteoglycan 2)
- ITGA6 (integrin subunit alpha 6)
- LAD1 (ladinin 1)
- LAMA1 (laminin subunit alpha 1)
- LAMA2 (laminin subunit alpha 2)
- LAMA3 (laminin subunit alpha 3)
- LAMA4 (laminin subunit alpha 4)
- LAMA5 (laminin subunit alpha 5)
- LAMB1 (laminin subunit beta 1)
- LAMB2 (laminin subunit beta 2)
- LAMB3 (laminin subunit beta 3)
- LAMB4 (laminin subunit beta 4)
- LAMC1 (laminin subunit gamma 1)
- LAMC2 (laminin subunit gamma 2)
- LAMC3 (laminin subunit gamma 3)
- LOXL1 (lysyl oxidase like 1)
- LOXL2 (lysyl oxidase like 2)
- LTBP1 (latent transforming growth factor beta binding protein 1)
- LUM (lumican)
- MATN2 (matrilin 2)
- MEGF9 (multiple EGF like domains 9)
- MFAP1 (microfibril associated protein 1)
- MFAP2 (microfibril associated protein 2)
- MFAP4 (microfibril associated protein 4)
- MFAP5 (microfibril associated protein 5)
- MMRN2 (multimerin 2)
- MUC5AC (mucin 5AC, oligomeric mucus/gel-forming)
- NID1 (nidogen 1)
- NID2 (nidogen 2)
- NPNT (nephronectin)
- NTN1 (netrin 1)
- NTN4 (netrin 4)
- ODAM (odontogenic, ameloblast associated)
- P3H2 (prolyl 3-hydroxylase 2)
- PTN (pleiotrophin)
- PTPRZ1 (protein tyrosine phosphatase receptor type Z1)
- RBP3 (retinol binding protein 3)
- RELL2 (RELT like 2)
- SLC1A3 (solute carrier family 1 member 3)
- SMC3 (structural maintenance of chromosomes 3)
- SMOC1 (SPARC related modular calcium binding 1)
- SMOC2 (SPARC related modular calcium binding 2)
- SNCA (synuclein alpha)
- SPARC (secreted protein acidic and cysteine rich)
- SPN (sialophorin)
- TGFBI (transforming growth factor beta induced)
- THBS2 (thrombospondin 2)
- THBS4 (thrombospondin 4)
- THSD4 (thrombospondin type 1 domain containing 4)
- TIMP1 (TIMP metallopeptidase inhibitor 1)
- TIMP3 (TIMP metallopeptidase inhibitor 3)
- TINAG (tubulointerstitial nephritis antigen)
- TNC (tenascin C)
- TNR (tenascin R)
- USH2A (usherin)
- VTN (vitronectin)
- VWA1 (von Willebrand factor A domain containing 1)
- VWA2 (von Willebrand factor A domain containing 2)
- VWC2 (von Willebrand factor C domain containing 2)

Set: Extracellular matrix component
